Disease: neuromuscular disease
Species: Mus musculus
Database: Rat Genome Database disease ontology annotations
Description: A neuropathy that affect the nerves that control the voluntary muscles.
Identifier: DOID:440
Synonyms: neuromuscular diseases; NEUROMUSCULAR DISORDER
Parent terms: is a musculoskeletal system disease; is a neuropathy
Child terms with annotated genes: congenital hypomyelinating neuropathy (5); muscular disease (1362); Charcot-Marie-Tooth disease (138); motor neuron disease (322); neuromuscular junction disease (64); chronic fatigue syndrome (14); Neuromuscular Oculoauditory Syndrome (2); GSD IV, Neuromuscular Form, Fatal Perinatal (1); NEURODEVELOPMENTAL DISORDER WITH NEUROMUSCULAR AND SKELETAL ABNORMALITIES (1); MORIMOTO-RYU-MALICDAN NEUROMUSCULAR SYNDROME (1)
Further genes annotated only to more specific terms: 1623
Evidence codes: IAGP association of genotype and phenotype; ISO sequence orthology

Genes annotated directly (37):
- Abca7 (ATP-binding cassette, sub-family A member 7): ISO from ClinVar PMID:25741868
- Acer3 (alkaline ceramidase 3): ISO from ClinVar PMID:25741868
- Acta1 (actin alpha 1, skeletal muscle): ISO from ClinVar PMID:12921789
- Actn2 (actinin alpha 2): ISO from ClinVar PMID:25741868
- Afap1l1 (actin filament associated protein 1-like 1): ISO from ClinVar PMID:25741868
- Atp1a1 (ATPase, Na+/K+ transporting, alpha 1 polypeptide): ISO from ClinVar PMID:25741868
- Bcs1l (BCS1 homolog, ubiquinol-cytochrome c reductase complex chaperone): ISO from ClinVar PMID:25741868
- Celf3 (CUGBP, Elav-like family member 3): ISO from ClinVar PMID:25741868
- Des (desmin): ISO from ClinVar PMID:11073539
- Emd (emerin): ISO from ClinVar PMID:16199547
- Gdnf (glial cell line derived neurotrophic factor): treatment, ISO PMID:29307828
- Ggps1 (geranylgeranyl diphosphate synthase 1): ISO from ClinVar PMID:25741868
- Gpi1 (glucose-6-phosphate isomerase 1): ISO PMID:9856489
- Hnrnpl (heterogeneous nuclear ribonucleoprotein L): ISO from ClinVar PMID:25741868
- Lrp1 (low density lipoprotein receptor-related protein 1): ISO from ClinVar PMID:25741868
- Mctp1 (multiple C2 domains, transmembrane 1): ISO from ClinVar PMID:25741868
- Msto1 (misato 1, mitochondrial distribution and morphology regulator): ISO from ClinVar PMID:25741868
- mt-Tl1 (tRNA leucine 1, mitochondrial): ISO from ClinVar PMID:28027978
- Myh7 (myosin, heavy polypeptide 7, cardiac muscle, beta): ISO from ClinVar PMID:19477645
- Myo7b (myosin VIIB): ISO from ClinVar PMID:25741868
- Nemf (nuclear export mediator factor): IAGP from MouseDO
- Nfasc (neurofascin): ISO from ClinVar PMID:25741868
- Psap (prosaposin): ISO from ClinVar PMID:25741868
- Ryr1 (ryanodine receptor 1, skeletal muscle): ISO from ClinVar PMID:12486242
- Sgcd (sarcoglycan, delta (dystrophin-associated glycoprotein)): ISO from ClinVar PMID:10735275
- Smc3 (structural maintenance of chromosomes 3): ISO from ClinVar PMID:25741868
- Sptan1 (spectrin alpha, non-erythrocytic 1): ISO from ClinVar PMID:25741868
- Stip1 (stress-induced phosphoprotein 1): ISO from ClinVar PMID:31690835
- Tmem106a (transmembrane protein 106A): ISO from ClinVar PMID:25741868
- Tmem184b (transmembrane protein 184b): ISO from ClinVar PMID:25741868
- Tpi1 (triosephosphate isomerase 1): ISO from CTD PMID:8503454
- Trpv4 (transient receptor potential cation channel, subfamily V, member 4): ISO from ClinVar PMID:10463355
- Ttc27 (tetratricopeptide repeat domain 27): ISO from ClinVar PMID:25741868
- Ttn (titin): ISO from ClinVar PMID:23975875
- Tuba1b (tubulin, alpha 1B): ISO from ClinVar PMID:25741868
- Vwa1 (von Willebrand factor A domain containing 1): ISO from ClinVar PMID:25741868
- Xk (X-linked Kx blood group antigen, Kell and VPS13A binding protein): ISO from CTD PMID:8004674
